Organism: Homo sapiens
Source: Probes & Drugs

Targets (9):
- CCNA2 (cyclin A2): biochemical pActivity 6.21
- CCNH (cyclin H): biochemical pActivity 7.16
- CCNK (cyclin K): biochemical pActivity 6.78
- CCNT1 (cyclin T1): biochemical pActivity 6.81
- CDK12 (cyclin dependent kinase 12): covalent; biochemical pActivity 6.78
- CDK13 (cyclin dependent kinase 13): biochemical pActivity 6.75
- CDK2 (cyclin dependent kinase 2): biochemical pActivity 6.21
- CDK7 (cyclin dependent kinase 7): biochemical pActivity 7.16
- CDK9 (cyclin dependent kinase 9): biochemical pActivity 6.81

Compound: PD224605
